# UGUGUUG

Organism: Arabidopsis thaliana
Source: miEAA, miRBase Seed family mature

microRNAs (1):
- ath-miR8182
